# ligase activity

Organism: Gallus gallus
Source: Gene Ontology annotations
Aspect: molecular function
Evidence codes: IEA electronic annotation

Catalysis of the joining of two molecules, or two groups within a single molecule, using the energy from the hydrolysis of ATP, a similar triphosphate, or a pH gradient.

Genes annotated directly: enables, IEA (53):
BIRC6, UBE2M, UBE2N, UBE2H, UBE2QL1, TTLL2, TTLL11, GSS, A0A8V0ZDL9, UBE2G1, TTLL7, UBE2L3, UBE2U, CDC34, PCCB, UBE2D1, UBE2R2L, UBE2D2, UBE2D3, ITCH, AARS1, TTLL4, UBE2G2, TTLL6, TTL,
ACACB, UBE2Z, TTLL10, UBE2L6, UBE2J2, TTLL5, UBE2J1, UBE2E1, TTLL1, MDM2, UBE2A, LIG4, MCCC2, UBE2O, UBE2Q1, DARS2, UBE2R2, UBE2T, ACACA, UBE2Q2, UBE2B, GATB, TTLL9, UBE2W, UBE2K,
UBE2E3, TTLL12, MCCC2L

Further genes annotated to more specific terms (125):
- SLC27A2 (solute carrier family 27 member 2)
- ACSS3 (acyl-CoA synthetase short chain family member 3)
- PCCA (propionyl-CoA carboxylase alpha subunit)
- SARS2 (seryl-tRNA synthetase 2, mitochondrial)
- ADSS2 (adenylosuccinate synthase 2)
- ACSS1A (acyl-CoA synthetase short chain family member 1A)
- ACSM3 (acyl-CoA synthetase medium-chain family member 3)
- GART (phosphoribosylglycinamide formyltransferase, phosphoribosylglycinamide synthetase, phosphoribosylaminoimidazole synthetase)
- ACSBG2 (acyl-CoA synthetase bubblegum family member 2)
- ATG7 (autophagy related 7)
- UBA5 (ubiquitin like modifier activating enzyme 5)
- TARSL2 (threonyl-tRNA synthetase like 2)
- NAE1 (NEDD8 activating enzyme E1 subunit 1)
- CAD (carbamoyl-phosphate synthetase 2, aspartate transcarbamylase, and dihydroorotase)
- ACSF3 (acyl-CoA synthetase family member 3)
- GLUL (glutamate-ammonia ligase)
- MCCC1 (methylcrotonoyl-CoA carboxylase 1)
- ADSS1 (adenylosuccinate synthase 1)
- LIG3 (DNA ligase 3)
- ATP5O (ATP synthase, H+ transporting, mitochondrial F1 complex, O subunit)
- HARS2 (histidyl-tRNA synthetase 2, mitochondrial)
- ACSS2 (acyl-CoA synthetase short chain family member 2)
- GSL (glutamine synthetase-like)
- FPGS (folylpolyglutamate synthase)
- YARS2 (tyrosyl-tRNA synthetase 2)
- ACSL5 (acyl-CoA synthetase long-chain family member 5)
- GCLC (glutamate-cysteine ligase catalytic subunit)
- ASS1 (argininosuccinate synthase 1)
- ATP5C1 (ATP synthase, H+ transporting, mitochondrial F1 complex, gamma polypeptide 1)
- UBA7 (ubiquitin-like modifier activating enzyme 7)
- MTHFS (methenyltetrahydrofolate synthetase)
- SLC27A6 (solute carrier family 27 (fatty acid transporter), member 6)
- SARS1 (seryl-tRNA synthetase 1)
- PPCS (phosphopantothenoylcysteine synthetase)
- TTC4 (tetratricopeptide repeat domain 4)
- CHST4 (carbohydrate sulfotransferase 4)
- FARSB (phenylalanyl-tRNA synthetase beta subunit)
- LARS (leucyl-tRNA synthetase)
- ATP5B (ATP synthase, H+ transporting, mitochondrial F1 complex, beta polypeptide)
- MOCS3 (molybdenum cofactor synthesis 3)
- LOC101750690 (tryptophan--tRNA ligase, mitochondrial-like)
- A0A8V0XGA7
- MTNAP1 (mitochondrial nucleoid associated protein 1)
- MTHFD1 (methylenetetrahydrofolate dehydrogenase, cyclohydrolase and formyltetrahydrofolate synthetase 1)
- QRSL1 (glutaminyl-tRNA amidotransferase subunit QRSL1)
- ACSL3 (acyl-CoA synthetase long chain family member 3)
- SLC27A1 (solute carrier family 27 member 1)
- LIG1 (DNA ligase 1)
- ATP5F1AW (ATP synthase F1 subunit alpha W chromosome)
- ACSM4 (acyl-CoA synthetase medium-chain family member 4)
- ASNS (asparagine synthetase (glutamine-hydrolyzing))
- FDXACB1 (ferredoxin-fold anticodon binding domain containing 1)
- DARS (aspartyl-tRNA synthetase)
- ZBTB8OS (zinc finger and BTB domain containing 8 opposite strand)
- ATP5F1AZ (ATP synthase F1 subunit alpha Z chromosome)
- NAPRT (nicotinate phosphoribosyltransferase)
- CARS (cysteinyl-tRNA synthetase)
- LOC107049913
- ACSL4 (acyl-CoA synthetase long chain family member 4)
- RIMKLB (ribosomal modification protein rimK like family member B)
- PAICS (phosphoribosylaminoimidazole carboxylase and phosphoribosylaminoimidazolesuccinocarboxamide synthase)
- HLCS (holocarboxylase synthetase)
- AACS (acetoacetyl-CoA synthetase)
- GMPS (guanine monophosphate synthase)
- EARS2 (glutamyl-tRNA synthetase 2, mitochondrial)
- LRRC47 (leucine rich repeat containing 47)
- DPH6 (diphthamine biosynthesis 6)
- YARS (tyrosyl-tRNA synthetase)
- UBA3 (ubiquitin like modifier activating enzyme 3)
- AARS2 (alanyl-tRNA synthetase 2, mitochondrial)
- FARS2 (phenylalanyl-tRNA synthetase 2, mitochondrial)
- ATP5PB (ATP synthase peripheral stalk-membrane subunit b)
- ATP5J2 (ATP synthase, H+ transporting, mitochondrial Fo complex subunit F2)
- CTPS1 (CTP synthase 1)
- MTHFD1L (methylenetetrahydrofolate dehydrogenase (NADP+ dependent) 1 like)
- HARS1 (histidyl-tRNA synthetase 1)
- EPRS (glutamyl-prolyl-tRNA synthetase)
- ATP5E (ATP synthase, H+ transporting, mitochondrial F1 complex, epsilon subunit)
- ACSF2 (acyl-CoA synthetase family member 2)
- NADSYN1 (NAD synthetase 1)
- CARS2 (cysteinyl-tRNA synthetase 2, mitochondrial (putative))
- SLC27A4 (solute carrier family 27 member 4)
- RARS (arginyl-tRNA synthetase)
- QARS (glutaminyl-tRNA synthetase)
- TARS2 (threonyl-tRNA synthetase 2, mitochondrial (putative))
- ACSM5 (acyl-CoA synthetase medium-chain family member 5)
- ACSL6 (acyl-CoA synthetase long-chain family member 6)
- UBA2 (ubiquitin like modifier activating enzyme 2)
- CCDC9 (coiled-coil domain containing 9)
- LOXL4 (lysyl oxidase like 4)
- CPS1 (carbamoyl-phosphate synthase 1)
- SUCLG2 (succinate-CoA ligase GDP-forming beta subunit)
- IARS (isoleucyl-tRNA synthetase)
- A0A8V0ZKM4
- AARSD1 (alanyl-tRNA synthetase domain containing 1)
- WARS (tryptophanyl-tRNA synthetase)
- GARTL (phosphoribosylglycinamide formyltransferase, phosphoribosylglycinamide synthetase, phosphoribosylaminoimidazole synthetase like)
- FARSA (phenylalanyl-tRNA synthetase alpha subunit)
- TPGS1 (tubulin polyglutamylase complex subunit 1)
- TARS (threonyl-tRNA synthetase)
- SUCLA2 (succinate-CoA ligase ADP-forming beta subunit)
- ACSS1B (acyl-CoA synthetase short chain family member 1B)
- A0A8V1AE78
- SUCLG1 (succinate-CoA ligase alpha subunit)
- NARS (asparaginyl-tRNA synthetase)
- ATP5L (ATP synthase, H+ transporting, mitochondrial Fo complex subunit G)
- RTCB (RNA 2',3'-cyclic phosphate and 5'-OH ligase)
- CARNS1 (carnosine synthase 1)
- A0A8V1AAU9
- RLIG1 (RNA 5'-phosphate and 3'-OH ligase 1)
- NARS2 (asparaginyl-tRNA synthetase 2, mitochondrial (putative))
- ACSBG1 (acyl-CoA synthetase bubblegum family member 1)
- ATP5H (ATP synthase, H+ transporting, mitochondrial Fo complex subunit D)
- DALRD3 (DALR anticodon binding domain containing 3)
- MT-ATP6
- LARS2 (leucyl-tRNA synthetase 2, mitochondrial)
- F1P137
- RARS2 (arginyl-tRNA synthetase 2, mitochondrial)
- ATP5D (ATP synthase, H+ transporting, mitochondrial F1 complex, delta subunit)
- RTCA (RNA 3'-terminal phosphate cyclase)
- GCLM (glutamate-cysteine ligase modifier subunit)
- CTPS2 (CTP synthase 2)
- ACSL1 (acyl-CoA synthetase long-chain family member 1)
- UBA6 (ubiquitin like modifier activating enzyme 6)
- IARS2 (isoleucyl-tRNA synthetase 2, mitochondrial)

Identifier: GO:0016874
Synonyms: synthetase activity
Parent terms: is a catalytic activity
Child terms with annotated genes: ligase activity, forming carbon-oxygen bonds (41); ligase activity, forming carbon-sulfur bonds (34); ligase activity, forming carbon-nitrogen bonds (47); ligase activity, forming carbon-carbon bonds (7); ligase activity, forming phosphoric ester bonds (9); proton-transporting ATP synthase activity, rotational mechanism (13)
